microRNA set: CTC-573M9.1
Species: Homo sapiens
Database: miEAA, NPInter mature

microRNAs (1):
- hsa-miR-106a-3p
